olfactory cortex development
Mus musculus, Gene Ontology annotations

The progression of the olfactory cortex over time from its initial formation until its mature state. The olfactory cortex is involved in the perception of smell. It receives input from the olfactory bulb and is responsible for the identification of odors.

Identifier: GO:0021989
Parent terms: is a animal gross anatomical part developmental process; part of olfactory lobe development
Aspect: biological process
Evidence codes: IMP mutant phenotype

Genes annotated directly (1):
- Atp1a2 (ATPase, Na+/K+ transporting, alpha 2 polypeptide): acts upstream of or within, IMP (occurs in piriform cortex) PMID:12805306
